Gene list: skull
Species: Homo sapiens
Database: Harmonizome dataset GeneRIF Biological Term Annotations
Set type: biological term
Association: gene-biological term associations from literature-supported statements describing functions of genes
Measurement: association by literature curation

Genes (16):
- WT1 (WT1 transcription factor)
- MMP1 (matrix metallopeptidase 1)
- IGF1 (insulin like growth factor 1)
- PLAU (plasminogen activator, urokinase)
- MKI67 (marker of proliferation Ki-67)
- DLX6 (distal-less homeobox 6)
- CSTB (cystatin B)
- HIF1A (hypoxia inducible factor 1 subunit alpha)
- TP53 (tumor protein p53)
- TGFB1 (transforming growth factor beta 1)
- MMP2 (matrix metallopeptidase 2)
- CALCA (calcitonin related polypeptide alpha)
- LHX4 (LIM homeobox 4)
- IHH (Indian hedgehog signaling molecule)
- TWIST1 (twist family bHLH transcription factor 1)
- FGFR1 (fibroblast growth factor receptor 1)
